# cytoskeleton-dependent cytokinesis

Organism: Homo sapiens
Source: Gene Ontology annotations
Aspect: biological process
Evidence codes: IBA biological aspect of ancestor; IDA direct assay; IEA electronic annotation; IMP mutant phenotype; NAS non-traceable author statement; TAS traceable author statement

A cytokinesis that involves the function of a set of proteins that are part of the microfilament or microtubule cytoskeleton.

Genes annotated directly (8):
- BIN3 (bridging integrator 3): involved in, NAS PMID:11274158
- CECR2 (CECR2 histone acetyl-lysine reader): involved in, NAS PMID:11827465
- DCTN3 (dynactin subunit 3): involved in, IDA PMID:9722614; IEA; IBA
- IST1 (IST1 factor associated with ESCRT-III): involved in, IMP PMID:19525971
- NOX5 (NADPH oxidase 5): involved in, NAS PMID:11483596
- ROPN1B (rhophilin associated tail protein 1B): involved in, NAS PMID:11278869
- SPAST (spastin): involved in, TAS PMID:28242692
- VPS4A (vacuolar protein sorting 4 homolog A): involved in, TAS PMID:28242692

Genes annotated directly: involved in, IBA (13):
- SEPTIN14 (septin 14)
- SEPTIN10 (septin 10)
- SEPTIN1 (septin 1)
- SEPTIN11 (septin 11)
- SEPTIN5 (septin 5)
- SEPTIN6 (septin 6)
- SEPTIN3 (septin 3)
- SEPTIN8 (septin 8)
- SEPTIN7 (septin 7)
- SEPTIN2 (septin 2)
- SEPTIN4 (septin 4)
- SEPTIN12 (septin 12)
- SEPTIN9 (septin 9)

Complexes and other annotated entities (1):
- ESCRT-III complex: involved in, TAS PMID:28242692

Further genes annotated to more specific terms (95):
ALKBH4 ANK3 ANLN APC ARF1 ARL3 AURKB BBS4 BIRC5 CDCA8 CENPA CEP55 CFL1 CHMP1A CHMP1B CHMP2A CHMP2B CHMP3 CHMP4A CHMP4B CHMP4BP1 CHMP4C CHMP5 CHMP6 CHMP7
CIT CKAP2 CNTROB CUL7 ECT2 EFHC1 ESPL1 EXOC1 EXOC2 EXOC3 EXOC4 EXOC5 EXOC6 EXOC6B EXOC7 EXOC8 FMN2 IER3IP1 INCENP IQGAP1 IQGAP2 IQGAP3 JTB KIF20A KIF23
KIF4A KIF4B KLHDC8B LUZP1 LZTS2 MAP9 MITD1 MTMR3 MTMR4 MYH10 MYH14 NUSAP1 ORC4 PDCD6IP PLEC PLK1 RAB35 RACGAP1 RASA1 RHOA RHOB RHOC ROCK1 ROCK2 RTKN
SHCBP1L SNX18 SNX33 SNX9 SON SPART SPIRE1 SPIRE2 SPTBN1 STAMBP STMN1 TRIM36 TTC19 UNC119 USP8 VPS4B WASHC5 ZFYVE19 ZFYVE26 ZNF365

Identifier: GO:0061640
Parent terms: is a cytokinesis
Child terms with annotated genes: mitotic cytokinesis (90); assembly of actomyosin apparatus involved in cytokinesis (8); meiotic cytokinesis (6); cleavage furrow formation (8); cleavage furrow ingression (2); contractile ring contraction (2); actomyosin contractile ring organization (9)
